RXRB (Homo sapiens): relations recorded in curated interaction databases

RXRB interacts with AFF4 (IntAct/BioGRID) [PMID 26496610]; AKAP13 (BioGRID/HPRD) [PMID 9627117]; APCDD1 (IntAct) [PMID 20195357]; APPL1 (IntAct) [PMID 20195357]; ATP5ME (IntAct) [PMID 20195357]; C2CD5 (IntAct/BioGRID) [PMID 26496610]; CACNA1B (IntAct/BioGRID) [PMID 20195357]; CALCOCO2 (IntAct/BioGRID) [PMID 26871637]; CCDC57 (BioGRID) [PMID 26871637]; CCNK (IntAct/BioGRID) [PMID 26496610]; CDC42BPB (IntAct/BioGRID) [PMID 26496610]; CDC5L (IntAct/BioGRID) [PMID 20467437]; CLTA (IntAct) [PMID 20195357]; CPLX1 (IntAct) [PMID 20195357]; CUL3 (BioGRID) [PMID 35563538]; DNAJB14 (IntAct) [PMID 20195357]; DUSP29 (BioGRID) [PMID 33961781]; EIF3A (IntAct) [PMID 20195357]; EXOSC8 (IntAct/BioGRID) [PMID 26871637]; FLYWCH2 (IntAct/BioGRID) [PMID 26186194, 28514442, 33961781]; FMO2 (BioGRID) [PMID 22242598]; GOLGA2 (IntAct/BioGRID) [PMID 26871637]; GRK2 (IntAct/BioGRID) [PMID 26496610]; GTF2H1 (BioGRID) [PMID 15625236]; HNF4A (BIND) [PMID 14988562].
RXRB interacts with HSP90B1 (IntAct) [PMID 20195357]; IL32 (BIND) [PMID 15604093]; KIF5A (IntAct) [PMID 20195357]; KLHL11 (IntAct) [PMID 20195357]; KRT40 (IntAct/BioGRID) [PMID 26871637]; MACO1 (IntAct) [PMID 20195357]; MAP4 (BIND/BioGRID/HPRD) [PMID 15604093]; MAX (BIND) [PMID 12808131]; MBP (IntAct) [PMID 20195357]; MCAT (BioGRID) [PMID 26496610]; MCFD2 (IntAct) [PMID 20195357]; MID2 (IntAct/BioGRID) [PMID 26871637]; MRPS10 (IntAct/BioGRID) [PMID 26496610]; MT-CO2 (IntAct) [PMID 26496610]; MYC (BIND) [PMID 12808131]; MYG1 (IntAct/BioGRID) [PMID 32296183]; NCOA1 (BIND/BioGRID/HPRD) [PMID 7481822, 15604093]; NCOA3 (BIND/HPRD) [PMID 9267036, 9346901]; NPM1 (BioGRID) [PMID 15604093, 16189514, 21988832, 26871637, 28514442, 29892012 and 1 more]; NR0B2 (HPRD) [PMID 10594021]; NR1H2 (BIND/IntAct/BioGRID/HPRD) [PMID 10187832, 15604093, 20211142, 32296183]; NR1H3 (BIND/IntAct/BioGRID/HPRD) [PMID 12970175, 15604093, 25416956, 26871637, 32296183, 33961781]; NR1H4 (IntAct/BioGRID) [PMID 26871637, 28514442, 32296183, 33961781]; NR1I2 (BIND/BioGRID/HPRD) [PMID 9727070, 15604093, 23536728]; NR2C2 (BIND/BioGRID/HPRD) [PMID 15604093].
RXRB interacts with NR2E3 (HPRD) [PMID 10611353]; NR3C1 (IntAct/BioGRID) [PMID 20211142]; NR4A2 (BIND/IntAct/BioGRID/HPRD) [PMID 7758108, 15604093, 20211142]; NRIP1 (BioGRID/HPRD) [PMID 9626662, 12549917]; NUDT21 (IntAct) [PMID 20195357]; PCSK6 (IntAct) [PMID 20195357]; PICK1 (IntAct/BioGRID) [PMID 32296183]; PLSCR1 (BioGRID) [PMID 26871637]; PML (BioGRID) [PMID 15604093, 16189514, 21988832, 26871637, 28514442, 29892012 and 1 more]; POLR3F (IntAct/BioGRID) [PMID 26496610]; PPARA (BioGRID) [PMID 22205725]; PPARD (BIND/BioGRID/HPRD) [PMID 15604093, 22205725]; PPARG (BIND/IntAct/BioGRID/HPRD) [PMID 15604093, 20211142, 22205725, 25609649, 30699358]; PPP3CA (IntAct) [PMID 20195357]; PSTPIP1 (IntAct/BioGRID) [PMID 26871637]; PTMS (IntAct/BioGRID) [PMID 20195357]; RAB3GAP1 (IntAct) [PMID 20195357]; RARA (BIND/IntAct/BioGRID/HPRD) [PMID 15604093, 16189514, 20211142, 21988832, 25303530, 26871637 and 4 more]; RARB (BIND/IntAct/BioGRID/HPRD) [PMID 1331778, 15604093, 20211142, 25416956, 26871637, 32296183]; RARG (BIND/IntAct/BioGRID/HPRD) [PMID 15604093, 28514442, 32296183, 33961781]; RGPD5 (IntAct) [PMID 20195357]; RGPD6 (IntAct) [PMID 20195357]; SGSM2 (IntAct) [PMID 20195357]; SIAH1 (IntAct/BioGRID) [PMID 26871637]; SOS2 (IntAct) [PMID 20195357].
RXRB interacts with SPOP (IntAct/BioGRID/HPRD) [PMID 16189514, 21988832, 31911863]; SPOPL (IntAct/BioGRID) [PMID 32296183]; SSB (IntAct) [PMID 20195357]; STX18 (IntAct) [PMID 20195357]; TACC2 (HPRD) [PMID 15207008]; TADA3 (IntAct/BioGRID) [PMID 26871637]; TAF1 (BIND) [PMID 12808131]; TAF11 (HPRD) [PMID 8670810]; TBCA (IntAct) [PMID 20195357]; TBXT (BIND) [PMID 15604093]; TFCP2 (IntAct/BioGRID) [PMID 26871637]; TFIP11 (IntAct/BioGRID) [PMID 26871637]; THRA (HPRD) [PMID 1331778]; THRB (BIND/BioGRID/HPRD) [PMID 9346901, 15604093]; TP53BP2 (BioGRID) [PMID 26871637]; TRIL (BIND) [PMID 15604093]; TRIM27 (IntAct/BioGRID) [PMID 26871637]; TRIM37 (IntAct/BioGRID) [PMID 26871637]; TRIM67 (BioGRID) [PMID 36215168]; TXLNA (IntAct/BioGRID) [PMID 26496610]; UBL7 (IntAct/BioGRID) [PMID 26871637]; VCP (IntAct) [PMID 20195357]; VDR (BIND/BioGRID/HPRD) [PMID 15604093, 21988832]; WRAP53 (IntAct/BioGRID) [PMID 26496610]; ZDHHC12 (IntAct/BioGRID) [PMID 21988832].
RXRB is in a complex with MED1 (CORUM) [PMID 9637681, 10235266]; MED12 (CORUM) [PMID 9637681, 10235266]; MED13 (CORUM) [PMID 9637681, 10235266]; MED14 (CORUM) [PMID 9637681, 10235266]; MED16 (CORUM) [PMID 9637681, 10235266]; MED17 (CORUM) [PMID 9637681, 10235266]; MED23 (CORUM) [PMID 9637681, 10235266]; MED24 (CORUM) [PMID 9637681, 10235266]; MED26 (CORUM) [PMID 9637681, 10235266]; MED4 (CORUM) [PMID 9637681, 10235266]; MED6 (CORUM) [PMID 9637681, 10235266]; MED7 (CORUM) [PMID 9637681, 10235266]; NR1H2 (IntAct) [PMID 14681455, 25271621, 27011007]; NR1H3 (IntAct) [PMID 14681455, 25271621, 27011007]; THRB (CORUM) [PMID 9346901]; VDR (IntAct/CORUM) [PMID 9637681, 10235266, 14681455, 15225774, 27184385].